Organism: Gallus gallus
Source: Gene Ontology annotations
Aspect: biological process
Evidence codes: IBA biological aspect of ancestor; IEA electronic annotation; IMP mutant phenotype

Genes annotated directly (4):
- ELOVL4: involved in, IEA
- ELOVL7: involved in, IEA
- ELOVL2: involved in, IMP (has input icosapentaenoic acid; has output (4Z,7Z,10Z,13Z,16Z)-docosa-4,7,10,13,16-pentaenoic acid; has input (4Z,7Z,10Z,13Z,16Z)-docosa-4,7,10,13,16-pentaenoic acid; has output tetracosapentaenoic acid) PMID:23173174; IBA; IEA
- ELOVL5: involved in, IBA; IEA

GO term: fatty acid elongation, polyunsaturated fatty acid
Elongation of a fatty acid chain into which two or more C-C double bonds have been introduced.
Identifier: GO:0034626
Parent terms: is a fatty acid elongation, unsaturated fatty acid
